Stem cell, Intestine, Colon Cancer
Homo sapiens, CellMarker 2.0

Cell Ontology: CL:0000034
Papers: High blood sugar levels but not diabetes mellitus significantly enhance oxaliplatin chemoresistance in patients with stage III colorectal cancer receiving adjuvant FOLFOX6 chemotherapy. Therapeutic advances in medical oncology 2019 (PMID 31467597)
Tissue: Intestine
Condition: Colon Cancer

Marker genes (1):
- CD133A: experiment (PMID 31467597)
